# Contact Dermatitis

Organism: Homo sapiens
Source: DisGeNET, curated associations
Class: Disease or Syndrome

Associated genes (71):
- FLG (filaggrin): score 0.33; CTD; 1 papers
- LCN2 (lipocalin 2): score 0.31; CTD; 1 papers
- CLDN1 (claudin 1): score 0.31; CTD; 1 papers
- AHR (aryl hydrocarbon receptor): score 0.30; CTD; 1 papers
- BCL2 (BCL2 apoptosis regulator): score 0.30; CTD; 1 papers
- CASP8 (caspase 8): score 0.30; CTD; 1 papers
- CD86 (CD86 molecule): score 0.30; CTD; 1 papers
- CD44 (CD44 molecule (IN blood group)): score 0.30; CTD; 1 papers
- CCR1 (C-C motif chemokine receptor 1): score 0.30; CTD; 1 papers
- CRHR1 (corticotropin releasing hormone receptor 1): score 0.30; CTD; 1 papers
- CCN2 (cellular communication network factor 2): score 0.30; CTD; 1 papers
- CTSS (cathepsin S): score 0.30; CTD; 1 papers
- CYP1A1 (cytochrome P450 family 1 subfamily A member 1): score 0.30; CTD; 1 papers
- CYP1B1 (cytochrome P450 family 1 subfamily B member 1): score 0.30; CTD; 1 papers
- AKR1C2 (aldo-keto reductase family 1 member C2): score 0.30; CTD; 1 papers
- DDIT3 (DNA damage inducible transcript 3): score 0.30; CTD; 1 papers
- DEFB1 (defensin beta 1): score 0.30; CTD; 1 papers
- NQO1 (NAD(P)H quinone dehydrogenase 1): score 0.30; CTD; 1 papers
- DUSP1 (dual specificity phosphatase 1): score 0.30; CTD; 1 papers
- FABP4 (fatty acid binding protein 4): score 0.30; CTD; 1 papers
- MLANA (melan-A): score 0.30; CTD; 1 papers
- FTH1 (ferritin heavy chain 1): score 0.30; CTD; 1 papers
- G6PD (glucose-6-phosphate dehydrogenase): score 0.30; CTD; 1 papers
- GLB1 (galactosidase beta 1): score 0.30; CTD; 1 papers
- GCLC (glutamate-cysteine ligase catalytic subunit): score 0.30; CTD; 1 papers
- CXCR3 (C-X-C motif chemokine receptor 3): score 0.30; CTD; 1 papers
- GSR (glutathione-disulfide reductase): score 0.30; CTD; 1 papers
- GSS (glutathione synthetase): score 0.30; CTD; 1 papers
- GSTP1 (glutathione S-transferase pi 1): score 0.30; CTD; 1 papers
- NRG1 (neuregulin 1): score 0.30; CTD; 1 papers
- HLA-DMA (major histocompatibility complex, class II, DM alpha): score 0.30; CTD; 1 papers
- HMOX1 (heme oxygenase 1): score 0.30; CTD; 1 papers
- HSPB1 (heat shock protein family B (small) member 1): score 0.30; CTD; 1 papers
- HSP90AA1 (heat shock protein 90 alpha family class A member 1): score 0.30; CTD; 1 papers
- IGFBP2 (insulin like growth factor binding protein 2): score 0.30; CTD; 1 papers
- IGFBP6 (insulin like growth factor binding protein 6): score 0.30; CTD; 1 papers
- IL18 (interleukin 18): score 0.30; CTD; 1 papers
- ING1 (inhibitor of growth family member 1): score 0.30; CTD; 1 papers
- KRT2 (keratin 2): score 0.30; CTD; 1 papers
- KRT4 (keratin 4): score 0.30; CTD; 1 papers
- KRT10 (keratin 10): score 0.30; CTD; 1 papers
- MMP8 (matrix metallopeptidase 8): score 0.30; CTD; 1 papers
- MMP10 (matrix metallopeptidase 10): score 0.30; CTD; 1 papers
- NQO2 (N-ribosyldihydronicotinamide:quinone dehydrogenase 2): score 0.30; CTD; 1 papers
- OSM (oncostatin M): score 0.30; CTD; 1 papers
- PI3 (peptidase inhibitor 3): score 0.30; CTD; 1 papers
- PSMD12 (proteasome 26S subunit, non-ATPase 12): score 0.30; CTD; 1 papers
- S100A8 (S100 calcium binding protein A8): score 0.30; CTD; 1 papers
- SAA1 (serum amyloid A1): score 0.30; CTD; 1 papers
- SERPINB3 (serpin family B member 3): score 0.30; CTD; 1 papers
- SERPINB4 (serpin family B member 4): score 0.30; CTD; 1 papers
- SOD1 (superoxide dismutase 1): score 0.30; CTD; 1 papers
- SOD3 (superoxide dismutase 3): score 0.30; CTD; 1 papers
- TLR4 (toll like receptor 4): score 0.30; CTD; 1 papers
- TPSAB1 (tryptase alpha/beta 1): score 0.30; CTD; 1 papers
- TXN (thioredoxin): score 0.30; CTD; 1 papers
- TXNRD1 (thioredoxin reductase 1): score 0.30; CTD; 1 papers
- VEGFA (vascular endothelial growth factor A): score 0.30; CTD; 1 papers
- PIR (pirin): score 0.30; CTD; 1 papers
- TNFSF9 (TNF superfamily member 9): score 0.30; CTD; 1 papers
- CXCL14 (C-X-C motif chemokine ligand 14): score 0.30; CTD; 1 papers
- PRDX6 (peroxiredoxin 6): score 0.30; CTD; 1 papers
- HDAC4 (histone deacetylase 4): score 0.30; CTD; 1 papers
- CCL27 (C-C motif chemokine ligand 27): score 0.30; CTD; 1 papers
- KIF2C (kinesin family member 2C): score 0.30; CTD; 1 papers
- SLC7A11 (solute carrier family 7 member 11): score 0.30; CTD; 1 papers
- STOML2 (stomatin like 2): score 0.30; CTD; 1 papers
- TLR8 (toll like receptor 8): score 0.30; CTD; 1 papers
- UGT1A6 (UDP glucuronosyltransferase family 1 member A6): score 0.30; CTD; 1 papers
- UGT1A1 (UDP glucuronosyltransferase family 1 member A1): score 0.30; CTD; 1 papers
- AKR1B10 (aldo-keto reductase family 1 member B10): score 0.30; CTD; 1 papers

UMLS: C0011616
